Organism: Homo sapiens
Source: miEAA, miRWalk GO mature

microRNAs (26):
hsa-miR-1-3p, hsa-miR-124-3p, hsa-miR-125a-5p, hsa-miR-125b-5p, hsa-miR-149-5p, hsa-miR-15b-5p, hsa-miR-193b-3p, hsa-miR-23b-3p, hsa-miR-24-3p, hsa-miR-25-3p, hsa-miR-26b-5p, hsa-miR-296-3p, hsa-miR-31-5p, hsa-miR-320a-3p, hsa-miR-374a-5p, hsa-miR-421, hsa-miR-504-5p, hsa-miR-590-3p, hsa-miR-598-3p, hsa-miR-615-3p, hsa-miR-625-5p, hsa-miR-663a, hsa-miR-92a-3p, hsa-miR-92b-3p, hsa-miR-93-3p,
hsa-miR-93-5p

microRNA set: GO0007098 centrosome cycle
